# Primary biliary cirrhosis

Organism: Homo sapiens
Source: Enrichr library Rare Diseases GeneRIF ARCHS4 Predictions
Set type: genes associated with a disease
Resource: https://www.ncbi.nlm.nih.gov/gene/about-generif

Genes (200):
ABCD1, ACSL1, ACSL5, ADAMDEC1, ADGRE2, ADORA2A, AMPD3, ANPEP, ANXA11, APOL3, APOL6, ARAP1, ARHGAP27, BCL3, C1QA, C1QC, C2, C3AR1, CASP5, CCR1, CCR5, CCRL2, CD163, CD274, CD4,
CD40, CD53, CD68, CD86, CEBPB, CH507-9B2.1, CHMP4B, CSK, CTDSP1, CTSH, CTSS, CTSZ, CXCL16, CYBA, CYTH1, DHX58, DNM2, DRAM1, DTX3L, EFHD2, EHBP1L1, EHD1, ELF4, ELL, EMILIN2,
EPSTI1, FCGRT, FLVCR2, FURIN, GAK, GBP1, GBP2, GK, GPR132, GPR84, GRAMD1A, GRINA, GRN, HCK, HCLS1, HELZ2, HLA-A, HLA-B, HLA-DMB, HLA-DRB1, HLA-E, ICAM1, IER3, IFI30, IFI35,
IFIH1, IFNGR2, IL10RA, IL13RA1, IL15RA, IL1RN, IL27, IL4R, IRAK2, IRF1, IRF5, IRF7, IRF9, ISG20, ITGAX, KCNQ1, KHNYN, LACTB, LAMP1, LAP3, LAPTM5, LCP2, LGALS9, LILRB1, LILRB2,
LILRB3, LILRB4, LITAF, LRP10, LYN, MAN2B1, MAPK13, MAPKAPK2, MGAT1, MMP19, MOB3C, MSC, MVP, MX2, MYO1G, MYO9B, NCF2, NFKB1, NFKB2, NFKBIE, NINJ1, NLRC5, NOD2, NUCB1, OAS1,
OAS2, OASL, OGFR, OSCAR, PARP10, PARP12, PARP14, PFKFB3, PIK3AP1, PIK3R5, PILRA, PIM3, PLAUR, PLEKHO2, PML, PPP1R18, PRKCD, PSAP, PTPN1, RAPGEF1, RASSF5, RELB, RHOG, RIPK1, RNF19B,
RPS6KA1, SBNO2, SECTM1, SELENOP, SH3BP1, SIGLEC1, SIGLEC9, SLAMF1, SLAMF7, SLC15A3, SLC2A6, SLC43A2, SLC7A7, SOCS1, SOCS3, SOD2, SPHK1, SPI1, SQOR, SRC, STAT6, STX11, STXBP2, SUSD6, TAP1,
TBC1D2B, TCIRG1, TEP1, TGOLN2, THEMIS2, TICAM1, TLR2, TMBIM1, TMEM127, TNF, TNFAIP2, TNFAIP8, TNFRSF14, TNFRSF1B, TNFSF10, TNIP1, TOM1, TRAF1, TRIM25, TYMP, UNC93B1, VASP, VAV1, ZC3H12A, ZNFX1
